Organism: Dictyostelium discoideum
Source: Gene Ontology annotations
Aspect: molecular function
Evidence codes: IBA biological aspect of ancestor; IEA electronic annotation

Genes annotated directly (1):
- DDB_G0279357 (hypothetical protein): enables, IEA; IBA

GO term: beta-aspartyl-peptidase activity
Catalysis of the cleavage of a beta-linked aspartic residue from the N-terminus of a polypeptide.
Identifier: GO:0008798
Parent terms: is a omega peptidase activity; is a threonine-type peptidase activity
